Organism: Arabidopsis thaliana
Source: Gene Ontology annotations
Aspect: biological process
Evidence codes: IMP mutant phenotype

Genes annotated directly (1):
- AT5G18700 (kinase family with ARM repeat domain-containing protein): involved in, IMP PMID:23451828

Further genes annotated to more specific terms (7):
- FU (kinase family with ARM repeat domain-containing protein)
- EDE1 (ENDOSPERM DEFECTIVE protein (DUF566))
- HIK (ATP binding microtubule motor family protein)
- GFA2 (gametophytic factor 2)
- TTN5 (ADP-ribosylation factor family protein)
- TES (ATP binding microtubule motor family protein)
- AT1G61000 (kinetochore protein)

GO term: cellularization
The separation of a multi-nucleate cell or syncytium into individual cells. An example of this is found in Drosophila melanogaster embryo development.
Identifier: GO:0007349
Parent terms: is a anatomical structure formation involved in morphogenesis; part of multicellular organism development
Child terms with annotated genes: embryo sac cellularization (5); endosperm cellularization (3)
